# biological process involved in interaction with host

Organism: Pseudomonas aeruginosa PAO1
Source: Gene Ontology annotations
Aspect: biological process
Evidence codes: IMP mutant phenotype

An interaction between two organisms living together in more or less intimate association. The term host is used for the larger (macro) of the two members of a symbiosis; the various forms of symbiosis include parasitism, commensalism and mutualism.

Genes annotated directly (1):
- dnaK (molecular chaperone DnaK): involved in, IMP PMID:28758636

Further genes annotated to more specific terms (7):
aprA eta lpdG oprF PA0122 PA0638 prpL

Identifier: GO:0051701
Synonyms: interaction with host
Parent terms: is a biological process involved in symbiotic interaction
Child terms with annotated genes: symbiont-mediated killing of host cell (2); symbiont-mediated perturbation of host process (4); adhesion of symbiont to host (1); symbiont entry into host (1); response to host (1)
